# opiate dependence

Organism: Mus musculus
Source: Rat Genome Database disease ontology annotations
Evidence codes: IAGP association of genotype and phenotype; IEP expression pattern; ISO sequence orthology

A drug dependence that involves the continued use of opiate drugs despite despite problems related to use of the substance.

Genes annotated directly (30):
- C9 (complement component 9): ISO from CTD PMID:18438686 | susceptibility, ISO PMID:18438686
- Oprk1 (opioid receptor, kappa 1): ISO PMID:17622222
- Bmper (BMP-binding endothelial regulator): ISO from CTD PMID:18438686 | susceptibility, ISO PMID:18438686
- Ttc9 (tetratricopeptide repeat domain 9): ISO from CTD PMID:18438686 | susceptibility, ISO PMID:18438686
- Grk6 (G protein-coupled receptor kinase 6): ISO PMID:14969742
- Gal (galanin and GMAP prepropeptide): susceptibility, ISO PMID:24086514
- Oprd1 (opioid receptor, delta 1): ISO PMID:17622222; ISO PMID:22795689; ISO PMID:24533225; 1 more | susceptibility, ISO PMID:24086514; ISO PMID:28656735 | treatment, ISO PMID:23612435; ISO PMID:26233486; ISO PMID:37531661
- Npy1r (neuropeptide Y receptor Y1): ISO PMID:32757697 | susceptibility, ISO PMID:31689297
- Nav3 (neuron navigator 3): ISO from CTD PMID:18438686 | susceptibility, ISO PMID:18438686
- Avp (arginine vasopressin): ISO PMID:23406607
- Ngf (nerve growth factor): IEP PMID:26440527; ISO PMID:29224006
- Galr1 (galanin receptor 1): susceptibility, ISO PMID:32757697
- Abcb1a (ATP-binding cassette, sub-family B member 1A): ISO PMID:24950410 | severity, ISO PMID:27061230 | susceptibility, ISO PMID:24086514 | treatment, ISO PMID:17178268
- Drd2 (dopamine receptor D2): susceptibility, ISO PMID:19373123 | treatment, ISO PMID:19373123
- Pomc (pro-opiomelanocortin-alpha): ISO PMID:31940647
- Bdnf (brain derived neurotrophic factor): ISO PMID:21890593
- Akt1 (Akt serine/threonine kinase 1): sexual dimorphism, ISO PMID:31071414
- Ntsr1 (neurotensin receptor 1): susceptibility, ISO PMID:26384852
- Pdyn (prodynorphin): ISO PMID:22443215 | sexual dimorphism, ISO PMID:19298317 | susceptibility, ISO PMID:28656735
- Crp (C-reactive protein, pentraxin-related): ISO PMID:23850638
- Grk2 (G protein-coupled receptor kinase 2): ISO PMID:14969742
- Cyp2d22 (cytochrome P450, family 2, subfamily d, polypeptide 22): treatment, ISO PMID:10653207
- Arrb2 (arrestin, beta 2): ISO PMID:14969742 | treatment, ISO PMID:20514076
- Oprm1 (opioid receptor, mu 1): ISO PMID:12815747; ISO PMID:14969742; ISO PMID:18181266; 4 more | susceptibility, ISO PMID:24086514 | treatment, IAGP PMID:19429175; ISO PMID:23226066; ISO PMID:27958381; 1 more
- Ces1d (carboxylesterase 1D): ISO from CTD PMID:12679808
- Penk (preproenkephalin): ISO from CTD PMID:10321497
- Comt (catechol-O-methyltransferase): severity, ISO PMID:27061230 | treatment, ISO PMID:32407152
- C3 (complement component 3): ISO PMID:23850638
- Vegfa (vascular endothelial growth factor A): ISO PMID:29224006
- Ankk1 (ankyrin repeat and kinase domain containing 1): susceptibility, ISO PMID:19373123

Shown not to apply (3):
- Oprk1 : no association, ISO PMID:28656735
- Oprm1 : no association, ISO PMID:12960749; ISO PMID:18181266
- Pdyn : no association, ISO PMID:22443215; ISO PMID:28656735

Further genes annotated to more specific terms (80):
Abat, Ache, Adipoq, Adra1a, Adra2a, Ago2, Aldh2, Ap2m1, Arc, Atp2b1, Bax, Bche, Bcl2, Cartpt, Chrm2, Cnr1, Creb1, Crh, Crhbp, Crhr1, Ctnnb1, Cyp2b10, Cyp2c38, Dbi, Dlg4,
Drd1, Drd3, Drd4, Fadd, Fas, Fkbp5, Fos, Fosb, Gabbr1, Gabra2, Gabrb3, Gabrg2, Gad1, Gad2, Gdnf, Gria1, Gria2, Gria3, Grin1, Grin2a, Grin2b, Grm2, Grm5, Hcrt, Htr1b,
Htr2a, Htr3a, Il6, Kcnj6, Lep, Mapk1, Mapk3, Mc4r, Mmp9, Ncam1, Nos1, Nps, Npsr1, Npy5r, Nr3c1, Nr3c2, Ntrk2, Oprl1, Pnoc, Rack1, Retn, Rgs11, Rgs6, Rgs7, Slc6a3,
Th, Tnf, Tph1, Tph2, Ttc12

Identifier: DOID:2559
Synonyms: Disorder, Opioid-Related; Narcotic Abuse; Narcotic Abuses; Narcotic Addiction; Narcotic Dependence; ODS1
Parent terms: is a Narcotic-Related Disorders; is a drug dependence
Child terms with annotated genes: morphine dependence (46); heroin dependence (68)
